# RUNX2 24655370 ChIP-Seq MC3T3E1 Mouse Bone (part 1 of 2)

Organism: Mus musculus
Source: Enrichr library ChEA 2022
Set type: target genes near binding peaks of a transcription factor in ChIP experiments
Resource: https://maayanlab.cloud/chea3/

Genes (4374):
Ola1, Ube2s, Aunip, Ptpn13, Cltb, Rps3, Faf2, Itga2b, Msmo1, Top1, Cep164, Ssc4d, Bnip2, Ptpru, Fkbp10, Edc3, Rad52, Pigl, Gmcl1, Mri1, Dhx35, Lyrm2, Vps36, Trmt10b, Lhx6,
Cep295, Arpc1b, Hmgb1, Junb, Ccdc15, Phf20, Sympk, Rfc3, Sdhb, Garnl3, Jpt1, Rpl22l1, Gusb, Vim, Lrrc8b, Cdk13, Tmx4, Dync1h1, Sin3a, Ist1, Msantd4, S1pr1, Nars2, Tarbp1, Tbc1d19,
Rapgef6, Man2b2, Ly75, Gpatch3, Exosc6, G3bp1, Ikbkg, Paxip1, H2ac4, Dcps, Rnf38, Sfswap, Scaf1, Ppp1r3d, Znrf2, Fbxo42, Ssh2, Pyurf, Acbd4, Crebl2, Runx3, Ap1ar, Ift81, Abhd8, Cyp2u1,
Dcaf7, Plpbp, Wtip, Slc39a13, Zbtb17, Sfxn4, Msto1, Herc2, Aldoa, Ppp1cc, Ddx41, Ubxn2b, Mageb3, Fnip2, Hrct1, Psmc2, Tssc4, Acsl5, Nek6, Scgn, Agbl5, Nt5c, Fgfr1, Crebzf, Pgap3,
Ndufb5, Cdr2l, Cox19, Ttl, Unc45a, Usp10, P4ha2, Ciapin1, Zc2hc1a, Zcchc17, Rabepk, Tmem131l, Odf2l, Fancf, Spata2, Crk, Zkscan4, Xrn2, Vps13c, Bcl7a, Actn4, Arfip1, Edem1, Flna, Ptges,
Tmem62, Kank2, Gorasp2, Hacd1, Rbl1, Mogs, Alx4, Sf3b4, Wbp1, Uvrag, Nkap, Slc24a3, Repin1, Ror1, Rora, Pfas, Ctsz, Txndc5, Brat1, Cenpa, Cdk8, Kdelr1, Uqcc1, Pafah1b2, Rnft2, Ccdc77,
Snip1, Megf9, Ormdl3, Mcub, Bcl7b, Snrpb2, Prr14l, Mdfic, Spag9, Stk35, Ncam1, Gpn1, Spag5, Chordc1, Kbtbd4, Inpp5e, Noc4l, Arid3b, Tcaf1, Tcim, Mink1, Lrp6, Exoc8, Copb1, Idh2,
Setmar, Tm2d1, Kif5c, Arhgef39, Slc36a1, Arl5a, Tlr4, Galk1, FUT10, Atm, Nup54, Prpsap2, Akr1b10, Slc2a8, Rras2, Ppan, Slbp, Apbb2, Anapc15, Steap2, Irak2, Aplnr, Lypla2, Hnrnpa3, Atp1a1,
Ubiad1, Katnb1, Rprd1b, Ubr1, Olfml3, Nat10, Blvrb, Ctc1, Pigu, Ing1, Chmp3, Pcbp1, Xaf1, Agps, Gdpd1, Josd2, Camkk2, Ints8, Fblim1, Qtgal, Slc7a1, Slc7a2, Smurf2, Timm10, Rtf1, Frmd5,
Eri1, Rock2, Kri1, Rrbp1, Mycbp, Rplp1, Elac2, Smpd1, Tmem42, Prkab2, Grn, Trim28, Serinc3, Smap2, Alyref, Slco3a1, Uaca, Usp47, Gja4, Chd6, Fem1b, Ankrd42, Dynll1, Abcb8, Ahcyl1,
Swsap1, Wasf2, Tcf7l2, Napb, Gatad1, Sephs2, Mak16, Rpusd2, Dab2ip, Plcd1, Cd44, Vamp1, Btbd10, Eid2b, Rsf1, Bcl2l13, Itsn2, Ifitm3, Mnt, Apoo, Ran, Mthfd2l, Uba52, Tcp11l1, Nfs1,
Adgra2, Ubn2, Ece1, Tmem59, Zc3h15, Rab2a, Tor2a, Dhx34, Rpn2, Rpl9, Med14, Hip1, Snapc4, Atp5pb, Ambra1, Cdkn2aip, Smc3, Man2c1, Serpinf1, Timm22, Aacs, Csf1, Trnt1, Stk4, Trim32,
Mvd, Mtfr1l, Plpp3, Cnnm2, Cenps, Lig1, Epha2, Arl3, Cyren, Tdrd7, Picalm, Angpt4, Kif24, Atxn2l, Ybx1, Exosc2, Ranbp9, H3c10, Ndufab1, Rab33b, Grpel1, Nampt, Cnot4, Scamp3, Ephb4,
Gper1, Nmt2, Itgb1, Caprin2, Ice2, Pih1d1, Eif4a1, Gpbp1l1, Hmgxb4, Fam110b, Rdh14, Csgalnact2, Srrm4, Rnf24, Antxr2, Klrg2, Gde1, Ggct, Tsc22d4, Nmt1, Arfgef2, Lmcd1, Mul1, Lyset, Zbtb48,
Rnft1, Hebp1, Anapc4, Ss18l2, Clba1, Eif2a, Lamp1, Dip2c, Rab34, H4c12, Leng1, Kmt2e, Fpgs, Tsen54, Card19, Ndufb7, Myl4, Ctr9, Rad54b, Macrod2, Cpsf4, Fancd2, Acox1, Hras, Abcf2,
Cd99l2, Mcl1, Hdgf, Rab11fip2, Ufl1, Dgkz, Pelp1, Snrnp200, Eif4h, Hacd3, Emp1, Ctnnal1, Rsrc2, Igf2bp1, Mbd4, Osbpl9, Ccdc57, Rnf26, Abtb1, Tinagl1, Pycr1, Hnrnpf, Rtf2, Gas1, Zfp3,
Scai, Casp2, Adnp, Hilpda, Tmem106b, Cgref1, H4c2, Arpc5l, Smco4, Yes1, Rps20, Sap30, Dpy19l4, Rffl, Sec61a2, Paip2b, Orai2, Fgf7, Cdipt, Eid2, Nbn, Ndel1, Man1a2, Xpa, Ago3,
Dynll2, Tmem128, Wwp1, Plk4, Tipin, Ppa2, Nfxl1, Fktn, Txlna, Gemin7, Mims2, Dera, Nusap1, Pcif1, Fbxo31, Col16a1, Bag1, Rac1, Emc10, Ccnd1, Tmem161a, Rell1, Mios, Lhx3, Polr2j,
Glg1, Wasl, Atp6v0d1, Gba2, Smarcd2, Letm1, Arpc1a, Gpr19, Vac14, Bbs7, Traf1, Copg1, Clpb, Med11, Ercc6l2, Fnbp1l, Mvb12a, Srsf6, Tmem14c, Trim45, Neil3, Coa6, Ncbp3, Foxp1, Carm1,
Sptlc1, Tmem107, Clip2, Ido2, Dnajb14, Bloc1s5, Serpinh1, Mtfmt, Psmb3, Spata6, Ube2o, Zc3h4, Ankmy2, Ubac1, Abraxas2, Immp1l, H4c6, Mrpl10, Nrde2, Ptpn1, Borcs6, Faap20, Gstcd, Birc5, Trim8,
Uri1, Inka2, Rnf44, Tmc6, Cpne1, Pcsk7, Erp29, Pgm1, Gosr1, Cldn12, Dctn1, E2f3, Cx3cl1, Babam2, Cdan1, Mnd1, Tsnax, Prmt9, Map1lc3b, Sirt7, Chtf8, Prelid3b, Cacnb1, Ccdc9b, Foxc1,
Vps11, Sugct, Dnaaf1, Fbxw5, Psmb6, Fan1, Trappc12, Polr2c, Tgfbr1, Pms2, Grk4, Pde8a, Api5, Kif23, Fn3krp, Tmem184c, Hax1, Clcn3, Bnip3, Tecr, Sh2b2, Pomgnt1, Pxdc1, Smyd4, Endod1,
Msantd3, Smg1, Dok1, Tbcd, Klc1, Fam20a, Tstd3, Atg16l2, Tmem201, Tsc22d2, Mcoln1, Meis3, Aasdhppt, Pls3, Ubc, Gpd1l, Xrra1, Hhipl1, Pced1a, Ctsa, Ltbr, Gabarapl2, Necap2, Manea, Dtd1,
Lig3, Arpin, Pin1, Atg7, Gpr176, Mrps33, Ube3a, Igflr1, Cd38, Cbx4, Vps13d, Uap1l1, Itpripl2, Rnf122, Prdx2, Smim8, Ehd4, Saraf, Tm7sf3, Pcyox1, Pum1, Ppp1r9b, Shmt1, Pkn3, Ppp4c,
Setx, Bcat2, Akap10, Pdzd8, E2f6, Slc72a1, Bub1, Eif2b1, Prrc2b, Lrrc59, Tesk2, E2f4, Aspscr1, Txnrd3, Casp9, Trim68, Acad8, Grk6, Spag7, Matn3, Zscan21, Chchd5, Pigv, Gps2, Tfdp1,
Micall2, Ube2g1, Dus2, Itpkc, B9d1, Kif15, Prpf38b, Idh3b, Ramac, Stil, Emc7, Ireb2, Usp3, Pyroxd1, Itfg2, Mospd3, Ppm1g, Mindy4, Angptl2, Zfp1, Dolpp1, Nt5c3b, Id4, Slc2a10, Eif5a2,
Mphosph9, Arhgap44, Lpar1, Cacul1, Pafah1b3, Chchd6, Palld, Suz12, Slc23a2, Dnmt1, Kti12, Sin3b, Cfap69, Acat1, Lap3, Smarcc1, Tnc, Egf, Gfm1, Slc35c1, Pdik1l, Hp1bp3, Atg4c, Tprn, Nacc2,
Sec14l1, Klf2, Stat5b, Plxna1, Gabarapl1, Zcchc8, Trpc7, Wrap53, Itga3, Cnot7, Pafah1b1, Dcun1d1, Dhcr24, Dlc1, Cd2bp2, Cspg4, Trappc4, Adgrl1, Hipk1, Armh1, Tm2d3, Ddx47, Lig4, Cdca7, Zmym4,
Polr1d, Rrp8, Slc25a25, Rnh1, Snapc2, Cox6b1, Ddx5, Nfix, Map1lc3a, Flrt3, Vamp2, Orc5, Adcy3, Ift56, Tmf1, Fam110a, Arsj, Irf3, Alg2, Bbs5, Haus3, Mex3b, Gpatch4, Csnk2a1, Galnt13,
Cse1l, Ldha, Cdk5rap2, Mon1b, Ulk4, Tmem245, Fbxo22, Rps7, Arrdc1, Gmeb2, Ddx24, Mrps12, Sh3bp2, Cacna1c, Cavin4, Gpr157, Hspb6, Vti1a, Ccnk, Trim65, Gcn1, Ubqln1, Klhl42, Mavs, Gsn,
Rapgef1, Rara, Abr, Commd9, Zdhhc13, Rabgef1, Ercc1, Tmem94, Coprs, Cyp46a1, Stom, Eloa, Gfod1, Pcbd2, Vps33b, Evi5l, Ect2, Rrm2, Hic1, St3gal3, Clpx, Fnbp1, Ash1l, Meaf6, Rpp38,
Ybx3, Chchd2, Mtg2, Pik3r2, Ralgds, Alkbh5, Psmg4, Hs1bp3, Sertad3, Ccdc124, Mrpl4, Rapgefl1, Foxs1, Cct7, Hyi, Fgfr1op2, Nolc1, Snapin, Ddx19a, St6galnac4, Trpm7, Hpf1, Copg2, Ptpa, Dmap1,
Blm, Vps50, Tomm34, Acvr1, Secisbp2l, Fgfr3, Cbl, Ago1, N4bp1, Kdm3a, Exosc3, Mpdz, Aco1, E2f8, Mxra8, Camta2, Gstm1, Map3k3, Gatad2a, Tasp1, Phospho2, Tomm40, Clptm1, Leprotl1, Med26, Rcc1,
Ephb6, Itpr2, Mrpl1, Ereg, Esf1, Coasy, Gpd2, Stk38l, Dlx5, Vps39, Gdf15, Nutf2, Ankle1, Zkscan3, Cmtm7, Ap1m1, Nsmaf, Rflnb, Timm50, Ripk1, Cisd3, Ckap5, Vamp8, Hnrnpl, Mrm1,
Pink1, Lyn, Ap1g1, Gxylt2, Tent4b, Mrpl41, Paf1, Lcmt2, Creb3l1, Dstn, Gsr, C1qtnf5, Col1a2, Acadm, Siah2, Wbp1l, Fbxo10, Milr1, Dhrs13, Atad2b, Cc2d1b, Mrps25, Pofut1, Ankle2, Yipf6,
Pnpla2, Spg21, Srrt, Snrpb, Akap13, Mbtd1, Sox9, Prrx2, Papola, Polr1b, Rpa2, Slc35h1, Galt, Usf2, Coq8b, Lmna, Vps18, Cops6, Kdm4c, Acss2, Elp5, Rnf20, Kdm2b, Akirin2, Sap30bp, Ppp4r3a,
Vangl1, Eif2b4, Odf2, Mesd, Tmem9b, Wsb2, Gemin5, Map1a, Mbd5, Xrcc1, Herpud1, Iffo1, Ssb, S100a1, Tnip2, Klf4, Mkln1, Krtap1-5, Sugp1, Abhd15, Rita1, Rhot1, Acadsb, Knstrn, Ttc39b,
P2rx5, Fmnl2, Bdnf, Tex26, Crocc, Hmox1, Shb, Jph2, Snx16, Tmem160, Usp48, Stk40, Nckap1, Taf13, Rab24, Nsun6, Anp32e, Rab10, Hook3, Plbd2, Ccdc92, Zdhhc7, Magi2, Ano8, Tnrc18,
Eif2s2, Scn1b, Zc3hc1, Gnl2, Usp46, Iqgap1, Opa3, Arl8b, Tbc1d14, Amz2, Rap2b, Cct6b, Osr1, Gpx7, Lactb, Glipr2, Lrrc41, Ccdc97, Prc1, Cacfd1, Noct, Tm9sf4, Mapkap1, Ap2a1, Tex261,
Bcas2, Taf1b, Tex2, Slc17a6, Snapc5, H3c8, Fnta, Krabd3, Kctd21, Cebpg, Tada3, Aqp11, B3gnt9, Tut7, Rsbn1, Suv39h2, Gsk3a, Atp11a, Fndc3b, Dock1, Ipo7, Fign, Cxcl12, Grk5, Klhl23,
Ankrd27, Becn1, Mphosph10, Rpf1, Ddx10, Slc50a1, Dusp11, Nphp1, Irgq, Lctl, Dnajc16, Wdr81, Ccnd2, Anxa6, Syngr4, Llgl1, Clcc1, Nphp4, Tex10, Slc9a1, Msantd2, Nanos1, Vezf1, Akap1, Adh7,
B2m, Hcfc1, Apmap, Eef2k, Zfp28, Iqgap3, Dram2, Rap1gds1, Cuedc1, Abi1, Med21, Zgpat, Edf1, Sumf2, Fubp3, Ptpn12, Nxpe4, Ncaph, Nudt7, N4bp2, Plekhh3, H2ac15, Slc25a42, Macf1, Eral1,
Rasl11a, Slc44a1, Polr1a, Taok3, Saal1, Slc35a3, Wdr25, Pdcd10, Rpgrip1l, Dennd5b, Nr2c2, Fam53b, Nupr1, Cmpk2, Fdx1, Unc13a, Pag1, Nudt19, Haspin, Arl6ip5, Clcn4, Kmt5a, Tmem101, Wdr47, Dhx30,
Tubg1, Tia1, Chga, Sltm, Cmtm4, Gpt2, H2ac18, Nup160, Srp14, Magi3, Gabpb2, Exoc3l4, Stxbp4, Lipe, Usp53, Mynn, Tecpr1, Nr6a1, Sacm1l, Ephb2, Slc25a24, Bckdk, Cdc42bpb, Rsrc1, Tnfsf12,
Fbxl8, Sgcb, Harbi1, Gbp3, Itpr1, Xpo6, Dnajc19, Nop10, Phrf1, Akt2, Cyb5d1, Calu, Ube2k, Dnmt3b, Rala, Rnd2, Alpk1, Akap9, Sumo2, Sparcl1, Socs3, Tctn2, Gng12, Ubap1, Cluh,
Mindy1, Fasn, Srrm1, Nelfcd, Iah1, Gna13, Mfhas1, Fes, Acsl1, Eno1, Myo1d, Mapkapk5, Helq, Prkx, Snx19, Csgalnact1, Tsg101, Actb, Ap3m2, Aff4, Shoc2, Col1a1, Stx12, Arhgap24, Vwa1,
Cyb561d1, Glce, Myo18a, Mtch2, Cfap299, Dmtf1, Zc3h14, Sulf2, Nbeal2, Sec11a, Ywhaq, Gadd45gip1, Pon2, Caap1, Casd1, Drg2, Taf15, Amfr, Fxr2, Glra1, Mcm5, Npnt, Psmc4, Tmem87a, Vrk1,
Abca2, Orai3, Bms1, Grsf1, Osgin1, Zscan2, Adamtsl4, Tank, Fam185a, Atmin, Yif1b, Zmpste24, Top3a, Miga2, Pvr, As3mt, Nup93, Sart3, Dmwd, Tbl1xr1, E2f5, Atf2, Gtf2i, Tmem248, Mlycd,
Sphk2, Tomm7, Slc20a1, Baz1b, Psmg3, Kansl1, Snrpa1, Cln8, Mybbp1a, Fbxl2, Mettl16, Eps15l1, Alms1, Mdh2, Prss36, Ticrr, Med25, Decr1, Ptov1, Sec24b, Mfn1, Myh10, Rhbdl3, Prkab1, Cnot6l,
Crip2, Pcf11, Phospho1, Rpl22, Ddx46, Naglu, Srsf11, Tpm4, Timm10b, Apln, Gsto2, Il15ra, Rab5if, Srp68, Rps17, Alkbh3, Fggy, Dus1l, Trim2, Pde4dip, Ogfod1, Ccp110, Cdc42, Cc2d2a, Ak1,
Ints14, Hdgfl3, Ate1, Mlx, Mettl8, Nr4a2, Kdm1a, Psmd7, Itpka, Sema3a, Bicdl1, Trip4, Anks6, Adat1, Clp1, Slc43a2, Kdelr2, Traf4, Snap23, Fam171a2, Pltp, Sema7a, Ttf1, Cdc20, Slc46a3,
Tcea2, Rpl27a, Krcc1, Naa15, Pemt, Atxn2, Det1, Itga9, Nsmce4a, Ppid, Got2, Iba57, Rex1bd, Svop, Tmcc1, Nol9, Chmp6, Zc3h12c, Ywhah, Plxna3, Zbtb45, Lonp2, Kyat1, Myo7a, Cltc,
Prr11, Relb, Tmem87b, Iqsec3, Nol3, Bcl10, Ppcs, Usp32, Rras, Parp16, Smad9, Tyw1, Snx11, Pfn1, Hsdl2, Dnaja4, Ppp2r2d, Ap5s1, Tmsb10, Dnaaf5, Arhgef17, Ercc2, Col4a1, Tmem121, Fitm2,
Ythdf2, Ccdc174, Mlf2, Prkca, Mafk, Tdp2, Stt3a, Tspan33, Hpcal1, Alg5, Dusp8, Mmaa, Spcs3, Larp4b, Cyth2, F3, Ift52, Srxn1, Dnlz, Idh3a, Btg4, Cmpk1, Acd, Itprid2, Lamtor2,
Sirt5, Disp2, Actl6a, Alg14, Rif1, Ppat, Rpl35, H4c8, Hadhb, Rasa3, Pgap2, Nqo2, Lyrm4, Akna, Pdia6, Mrc2, Cbfb, Shc1, Lmtk2, Arhgap23, Prmt6, Gstm5, Pop5, Zdhhc12, Vps72,
Ypel3, Dedd2, Eci2, Brca1, Ccdc186, Sec22b, Snrpa, Gpr107, Diras2, Rbm34, Taf4, Sdcbp, Gar1, Spout1, Kat14, Prmt7, Cbx2, Idnk, Fhod1, Poglut3, Mtln, Rbpj, Hhatl, B3galnt2, Sarm1,
Rbbp4, Tubd1, Sem1, Cox4i1, Dlx1, Toe1, Pi4k2b, Nadk, Rps6ka1, Stx18, Atox1, Fam180a, Cers6, Ankrd10, Tnfsf13, Virma, Uros, Stard3, Golga3, Sap30l, H3c4, Slc25a19, Ppfia1, Ndufs5, Ttyh2,
Cdca4, Rdm1, Rfc1, Nme2, Jup, Tmem126a, Imp3, Ckap2l, Adgrl2, Exoc4, Tcf7l1, Atrn, Hint2, Relt, Ciao2a, Npdc1, Mblac1, Arpc3, Pdlim7, Tedc1, Psmb7, Panx3, Suclg2, Galns, Crtc1,
Asap3, Adamtsl3, Ripk2, Scoc, Ndufb6, Cdon, Steap1, Mrgbp, Phlpp2, Psma2, Parva, Sirt4, Nwd1, Rnf34, Arhgef18, Btbd6, Dcaf15, Tmem238, Jarid2, Gpcpd1, Id2, Gga2, Orc1, Sbf2, Tnks,
Nsg1, Wdr62, Sike1, Gabpb1, Snx30, B4galt7, Anln, Yap1, Ccni, Mturn, Prpsap1, Urod, Rgs3, Pars2, Egln1, Pdk2, Cks2, Slc30a4, Flot2, Foxj2, Acp1, Snx8, Brd7, Bud13, Zzz3,
Borcs5, Mapk7, Emc6, Vamp3, Wdr19, Capza2, Ccdc17, Thap12, Stard3nl, Strip1, Rbm43, Galnt2, Gcnt2, Rpl5, Itga11, Tfip11, B3glct, Plat, Mitf, Pheta1, Pnkp, Ppig, Edem2, Dpm3, Cherp,
Rc3h2, Smad3, Pdgfc, Atpaf1, Dclre1b, Itpa, Tpst1, Fkbp14, Znrf1, Haus2, Frmd4a, Neo1, Gpatch1, Cav1, Xtbd1, Tmem147, Ccdc142, Prdm2, Syn1, Ssx2ip, Adrm1, Ttyh3, Tmub2, Jak1, Dynlrb1,
Fam76a, Rad51d, Stat5a, Phkb, Utp3, Mfsd8, Agbl3, Prkra, Fbf1, Atp13a1, Erich1, Nr2f6, Spire2, Eif3a, Ube2h, Pramel12, Spred1, Cep131, Scpep1, Zmynd8, Zc3h12a, Cdh11, Ccsap, Trim25, Rab40b,
Tefm, Ptpre, Ing3, Plcg1, Cdc16, Vgf, Slc25a29, Etfb, Rnf13, Cavin1, Dis3l, Nkiras2, Trub1, Otud6b, Trpm4, Sf3a3, Stoml1, Ralgps1, Zhx3, Txnip, Rpl28, Rexo5, Rhbdd2, Pfkfb3, Tmed5,
Tcf25, Exd1, Sphk1, Exoc2, Akr1a1, Tbc1d17, Mybl2, Zyx, Glrx3, Ovca2, Snx21, Echdc3, Ubxn11, Castor2, Agrp, Tmem123, Dhx15, Pex11a, Vopp1, Bbc3, Rae1, Bid, Rab11fip5, Rwdd3, Exoc7,
Asap2, Ndc1, Cuedc2, Phb2, Hexim2, Bbs9, Ddx49, Bloc1s3, Inpp5f, Abhd17c, Pom121, Cyp1a1, Irf2bp2, Ciz1, Rab8a, Zfhx3, Gpam, Pold1, Clasrp, Mrps23, B4galt1, Psmc3ip, Vasp, Hexim1, Mtf2,
Ccn5, Prdm5, Coa7, Ifi35, Chek1, H3c6, Zfp37, Amer1, Lrrc8d, Ppdpf, Arf5, Atp6v1g1, Mxd1, Ythdf1, Slc35e1, Podnl1, Trim69, Casp7, Spopl, Tmem231, Irx3, Neu3, Msl1, Ern1, Txndc15,
Usp28, Gbf1, P4ha3, Ndufaf4, Irf2, Ripor1, Hint1, Chtop, Rbm48, Cbx3, Tmem167b, Tubgcp5, Faf1, Klhl9, Slc2a9, Mob3c, Fstl5, Arl10, Zc3hav1, Aak1, Ankrd37, Sh3bp5l, Smo, Smox, Zfp64, Ciao1,
Fzd4, Rgs10, Ddhd2, Rptor, Inpp5b, Pak1ip1, Aen, Slc36a4, Kcnn4, Zc3h6, Ttc9b, Extl2, Naf1, Rcn2, Mthfd2, Cgnl1, Fbxl4, Fxr1, Slc41a3, Setd1a, Myo1c, Myo1e, Nmi, Wee1, Ccdc47, Pgls, Itch,
Gas2, Lmbr1, Pip4k2b, Brpf1, Ptpmt1, Mbnl1, Rnf6, Otub2, Fgd3, Golga1, Kiz, Klf3, Slc35a1, S100a10, Nacc1, Atg4d, Tmco4, Mrpl20, Cpt2, Aar2, Loxl1, Adam9, Ggcx, Cers2, Usp1,
Plk3, Nsf, Lman2, Necap1, Armc7, Cib1, Pithd1, Cep170b, Ak2, Bmp2k, Tpm3, Hnrnpul1, Cpd, Umad1, Cpne3, Klhl36, Slc7a6, Selenos, Skil, Xpnpep1, H2bc13, Adi1, S100a11, Ankib1, Creb3,
Cars2, Cdnf, Zcchc7, Foxk2, Calm3, Smndc1, Aph1a, Champ1, Atp6v0a1, Mafg, Ap5z1, Aldh3a2, Sparc, Tmem64, Mphosph6, Setdb1, Fnbp4, Glis1, Nom1, Pdcd6ip, Malsu1, Herc3, Serf2, Gen1, Kdm8,
Ankrd26, Bckdha, Tmem176b, Errfi1, Hinfp, Chmp2a, Kbtbd8, Anp32a, Gcc1, Kdm1b, Leng9, Slc27a3, Mkrn2, Ntmt1, Mcm2, Tlnrd1, Gabarap, Thumpd3, Fam171a1, Ccdc90b, Hsp90aa1, Ift22, Kpnb1, Fam107b, Tor1a,
Gng8, Ggps1, Sufu, Pomp, Gtf3a, Idi1, Fkbp7, Pdzrn3, Arrb1, Prpf6, Mat2a, Ube3c, Chfr, Plekhf2, Sun1, Emd, Cstf3, Polg, Rnf103, Ipp, Nsun4, Pcna, Lrrc8a, Zfyve21, Polr1e,
Aprt, Clip1, Ssh1, Agpat2, Secisbp2, Lyrm7, Sri, Dffb, Tfr2, Sec22c, Foxred1, Selenot, Uck1, Acp2, Nqo1, Ppp1cb, Gpn2, Rbm39, Celf1, Cul5, Ppp1r37, Msrb2, C1galt1, Polg2, Habp2,
Mapre1, Tubb3, Bola2, Med27, Rbck1, Calhm2, Rnaseh2a, Natd1, Ifi27, Zscan26, Ube2d3, Tet3, Trim37, Slc25a33, Rnpc3, Rlf, Btbd1, Crlf3, Iqcc, Dnajc10, Lxn, Vps26b, Slc22a5, Nceh1, Eif3i,
Scamp2, Sec24d, Parp6, Ecsit, Tmem67, Fastk, Elovl6, Trdmt1, Slc4a2, Pigo, Mast3, Insyn1, Rccd1, Sec61a1, Ptms, Tial1, Nod2, Lzts3, Scrn2, Sppl2a, Pgrmc2, Snta1, Cpsf2, Nudc, Blvra,
Dock7, Pias3, H4c3, Zranb1, Usp38, Mylip, Sae1, Map2k5, Sephs1, Il17rc, Ddx1, Uqcrc2, Borcs7, Ccdc32, Nomo1, Fhl3, Bach2, Rtca, Smim13, Katnal1, Ei24, Ngrn, Gtpbp10, Wdr38, Plpp5,
Ifi30, Mecp2, Rdh13, Mical3, Eed, Adam10, Psmb2, Gatc, Limd1, Pdgfra, Surf4, Tspan17, Cdk12, Il6, Rpl27, Accs, Swi5, Edrf1, Pnrc1, Ulk1, Eef1e1, Apbb1, Nrg1, Apbb1ip, Ier2,
B3galt6, Ppcdc, Suds3, H3c2, Ablim1, Mmadhc, Ppp6c, Snx13, Mks1, Nfkbib, Metap1, Cnot3, Cst3, Fzd2, Colgalt1, Pmpca, Pitpnc1, Eef1akmt2, Scn3a, Klhl2, Chmp1a, Wdr31, Synm, Zbtb40, Erbb2,
Ap1s1, Dnajc17, Nlgn2, Slc68a1, Polr3k, Snai1, Vbp1, Cdk5, Ttc4, Zscan12, Abl1, Vkorc1, Vdac1, Babam1, Nmnat1, Grhpr, Ppp1r8, Exoc6b, Nup153, Aopep, Elp6, Tom1, Pcm1, Pate2, Pdp1,
LTO1, Abcd1, Lrig2, Kcnab3, Cdc42ep4, Sc5d, Rps13, Pla2g15, Tsr1, Arhgef1, Sidt2, Flad1, Ddrgk1, Gcfc2, Prrg2, Pip4p2, Pacsin3, Bcas3, Terf2ip, Zdhhc21, Pmf1, Rnf169, Kctd2, Stam2, Prpf3,
Cnot8, Qtrt1, Sertad1, Phpt1, Fip1l1, Dtx2, Zcchc4, Hipk3, Evc2, Tirap, H4c14, Ppih, Pdp2, Mrps21, Samhd1, Zswim4, Trim33, Add3, Yme1l1, Crtap, Erlin2, Ube2r2, Nkapd1, Paox, Mindy3,
Rnf114, Lsm10, Mboat1, Hmbs, Ap2a2, Rpp40, Ap2b1, Fkbp1b, Pskh1, Usp36, Myef2, Acot7, Larp6, Tob1, Ctnnbl1, Mrpl46, Zranb2, Kmt2a, Ppib, Cmc2, B3galnt1, Usp12, Arid1a, Fbxw9, Evi2a,
H4c4, Gtpbp4, Kat8, Wdr59, Plekhf1, Fdx2, Rad23a, Fryl, Ano10, Gtf3c5, Ift70b, Rtbdn, Brd3, Npr2, Agpat5, Pfdn4, Taf12, Arhgap11a, Farsa, Cul1, Acoxl, Ndufa3, Zdhhc1, Tmem120b, Tnrc6c,
Icmt, Wdr37, Cdk10, Pdss1, Pdcd7, Fancc, Fbxw8, Ippk, Phc2, Dusp5, Tstd2, Eif2b3, Wwc2, Dolk, Mpp1, Trir, Ifi44l, Tapt1, Ssr1, Pdcd4, Cyb5d2, Sh3glb1, Phc1, Mxi1, Lfng,
Stx16, Limk1, Adamtsl2, Strap, Emilin1, Etv6, Casp3, Ezh2, Mtfr1, Foxc2, Phldb1, Magoh, Rbis, Ncor1, Coq5, Ankrd16, Trit1, Mvk, Smim19, Rbbp6, Mcmbp, Mrpl22, Arcn1, Tvp23b, Jmjd4

Study: PMID:24655370
